skeletal element
Danio rerio, FishEnrichr library Anatomy GeneRIF Predicted zscore

Set type: genes predicted for the term from their co-expression with genes already linked to it

Genes (39):
- angptl2b (angiopoietin like 2b)
- lama5 (laminin subunit alpha 5)
- myh10 (myosin, heavy chain 10, non-muscle)
- wnt5b (wingless-type MMTV integration site family, member 5b)
- cemip2 (cell migration inducing hyaluronidase 2)
- rock2a (rho-associated, coiled-coil containing protein kinase 2a)
- ltbp3 (latent transforming growth factor beta binding protein 3)
- boc (BOC cell adhesion associated, oncogene regulated)
- wls (Wnt ligand secretion mediator)
- actc2 (actin, alpha, cardiac muscle 2)
- myo1cb (myosin Ic, paralog b)
- plxnb2a.1 (plexin b2a, tandem duplicate 1)
- sparc (secreted protein, acidic, cysteine-rich (osteonectin))
- mvp (major vault protein)
- fn1a (fibronectin 1a)
- gpc4 (glypican 4)
- ehd1b (EH domain containing 1b)
- itga5 (integrin subunit alpha 5)
- dusp6 (dual specificity phosphatase 6)
- nppb (natriuretic peptide B)
- crabp2a (cellular retinoic acid binding protein 2, a)
- col12a1a (collagen, type XII, alpha 1a)
- ism1 (isthmin 1)
- lamb1a (laminin subunit beta 1a)
- yap1 (Yes1 associated transcriptional regulator)
- gpib (glucose-6-phosphate isomerase b)
- net1 (neuroepithelial cell transforming 1)
- dtnba (dystrobrevin, beta a)
- mdka (midkine a)
- mmp2 (matrix metallopeptidase 2)
- tp63 (tumor protein p63)
- amotl2a (angiomotin like 2a)
- cdon (cell adhesion associated, oncogene regulated)
- hspb7 (heat shock protein family B (small) member 7)
- myo1ea (myosin IEa)
- cav1 (caveolin 1)
- tgfb3 (transforming growth factor, beta 3)
- nppa (natriuretic peptide A)
- ccdc80 (coiled-coil domain containing 80)
